Organism: Mus musculus
Source: miEAA, GO Annotations indirect mature

microRNAs (14):
mmu-miR-19b-3p, mmu-miR-33-5p, mmu-miR-1971, mmu-miR-136-5p, mmu-miR-24-3p, mmu-miR-694, mmu-miR-1981-5p, mmu-miR-142a-5p, mmu-miR-297a-5p, mmu-miR-340-5p, mmu-let-7b-5p, mmu-miR-183-5p, mmu-miR-19a-3p, mmu-miR-30e-5p

microRNA set: toxin transmembrane transporter activity (GO:0019534)
